Marivirga tractuosa DSM 4126: curated Gene Ontology annotations
Source: UniProt-GOA
Evidence codes: IDA direct assay

plasma membrane (cellular component, GO:0005886)
- Ftrac_2467 (Potassium channel Ftrac_2467): located in, IDA PMID:32267231

potassium ion leak channel activity (molecular function, GO:0022841)
- Ftrac_2467: enables, IDA PMID:32267231

potassium ion transmembrane transport (biological process, GO:0071805)
- Ftrac_2467: involved in, IDA PMID:32267231

protein homotetramerization (biological process, GO:0051289)
- Ftrac_2467: involved in, IDA PMID:32267231
